wild-type (part 2 of 2)
Drosophila melanogaster, FlyBase phenotype annotations (phenotypic class, or the anatomical structure affected)

The canonical phenotype of a wild-type Drosophilid.

Identifier: FBcv:0000348
Parent terms: is a phenotypic class
Aspect: phenotypic class

Genes whose perturbation gives this phenotype, continued:
- Adh (Alcohol dehydrogenase): Adh<+t4.6>; Adh<+t11.8> PMID:3007005; Adh<+tOa> PMID:8056304
- Lis-1: Lis-1<+t16> PMID:10498683
- bs: bs<ex8> PMID:8625824; bs<ex3> PMID:8625824; bs<ex40> PMID:8625824
- Ube3a: Ube3a<6PE> PMID:18701717
- Gs1 (Glutamine synthetase 1): Gs1<+t4.8> PMID:8937983
- ec: ec<EP1343> PMID:17879315
- Fas1: Fas1<+t23> PMID:7472428
- WASp: WASp<+t12> PMID:11149916
- Pcyt1: Pcyt1<+t11.2> PMID:14536058
- ftz: ftz<+tDa> PMID:9545243; ftz<+t10.8> PMID:3935327; ftz<+t9.1> PMID:3935327
- ed: ed<hs.PB> PMID:11171342
- ppo: ppo<EP2478> PMID:11901120
- AspRS (Aspartyl-tRNA synthetase): AspRS<+t5.5> PMID:10071220
- ac: ac<+mPa> PMID:8805374
- Klp3A: Klp3A<+tSCA9> PMID:7730406; Klp3A<+tSCA9> PMID:9199363
- ast: ast<rv1> PMID:17247151
- Taf8: Taf8<E6L> PMID:9872957
- fbl: fbl<Ubi-p63E.Tag:FLAG> PMID:11238410
- AGO2: AGO2<414> PMID:15231716
- alphaTub67C: αTub67C<+t7> PMID:8325246
- tra2: tra2<Δ264> PMID:8722783; tra2<N.Tag:FLAG> PMID:9774348; tra2<Δ226> PMID:8722783; 6 more
- gammaTub37C: γTub37C<+t7.2> PMID:9155007
- CSN5: CSN5<Tag:MYC> PMID:11779478
- Bruce: Bruce<RNAi.GMR> PMID:12121627
- ewg: ewg<SC3ORF.elav> PMID:8565844; ewg<+t9.5> PMID:2496301; ewg<hs.PD> PMID:8388540; 1 more
- tin: tin<+t10.7> PMID:8101173
- rin: rin<Tub.PP> PMID:10725247
- chico: chico<+t10> PMID:8946916; chico<+t8> PMID:10399915; chico<+t10> PMID:10399915; 1 more
- Su(fu): Su(fu)<+t4.5> PMID:7498739; Su(fu)<+t11.3> PMID:7498739
- lark: lark<cMa.Tag:HA> PMID:10570470; lark<+mMa> PMID:10570470; lark<RRM1.RNP2.Tag:HA> PMID:11560900
- Dcr-2: Dcr-2<C473Y> PMID:15066283; Dcr-2<L811fsX> PMID:15066283; Dcr-2<R416X> PMID:15066283; 2 more
- Tsc1: Tsc1<+t4.7> PMID:11390358
- Top1 (Topoisomerase 1): Top1<+t10> PMID:8393572; Top1<+t10> PMID:8769417; Top1<hs.2> PMID:10885744
- ea: ea<+tMa> PMID:9477324
- Dr: Dr<RXT5> PMID:8078468; Dr<RXT14> PMID:8078468
- Myc: Myc<hs.PSA> PMID:9037036; Myc<hs.PSA> PMID:10499795
- gsb: gsb<+t20.1> PMID:9247329; gsb<hs.PZ> PMID:8026326
- Hsp83: Hsp83<+t7.5> PMID:8020093; Hsp83<+t7.5> PMID:9155022; Hsp83<+tpSPHW> PMID:8020093
- Fs(2)Ket (Female sterile (2) Ketel): Fs(2)Ket<III> PMID:11950886
- Adf1: Adf1<hs.PD> PMID:10939338
- H: H<C3.hs> PMID:9347918; H<hs.PB> PMID:1516831; H<hs.PM> PMID:9347918; 1 more
- E2f2: E2f2<+t6.4> PMID:11748144
- put: put<hs.PR> PMID:7697719
- Rab6: Rab6<+t9-6> PMID:10459009; Rab6<hs.PP> PMID:10459009; Rab6<Q71L.hs> PMID:10459009; 1 more
- U2A (U2A): U2A<+t4> PMID:11557816
- tacc: tacc<Ubi-p63E.PG> PMID:10637228; tacc<Ubi-p63E.mGFP6> PMID:10637228
- cpx (complexin): cpx<KG03023-rv1> PMID:17873870
- vir: vir<+t10> PMID:11156988; vir<+t10> PMID:9502731
- Tl (Toll): Tl<1.4> PMID:9676200
- mTor: mTor<+t9.4> PMID:11069888
- Csp (Cysteine string protein): Csp<+t12.3> PMID:8310297
- Rpn3: Rpn3<+t5.2> PMID:8647399
- pug: pug<+t9> PMID:9832531
- CG5504 (uncharacterized protein): CG5504<+t7.0> PMID:7758246
- Pp1-87B: Pp1-87B<+t6.5> PMID:2170019; Pp1-87B<+t5.8> PMID:8224813
- tll: tll<+t10.2> PMID:2364433
- inaD: inaD<hs.PT> PMID:11150331
- fu: fu<+t7.4> PMID:8155575; fu<hs.PT> PMID:10457013; fu<+t5.1> PMID:8155575; 1 more
- dsh: dsh<hs.PA> PMID:9716412; dsh<ΔDIX.hs.sev> PMID:9674432; dsh<EGFP> PMID:11358862; 6 more
- SuUR: SuUR<+t7.9> PMID:11901119; SuUR<hs.PM> PMID:11901119; SuUR<+t4.9> PMID:11901119
- CycA: CycA<+t13> PMID:1386306; CycA<hs.PK> PMID:8428595
- Lapsyn: Lapsyn<PE> PMID:21422168
- RpL32: RpL32<+t3.3> PMID:1516821
- rdgA: rdgA<ninaE.DGK2.ΔAK> PMID:9183747; rdgA<ninaE.DGK2> PMID:9183747
- Grip91: Grip91<su(Pl)> PMID:18780727; Grip91<+t9> PMID:11124805
- aft: aft<hs.PE> PMID:10068643
- Rap1: Rap1<rvB3> PMID:1934069; Rap1<rvB1> PMID:1934069; Rap1<+t4.5> PMID:9927420
- PIG-Q: PIG-Q<+tS12> PMID:2344408; PIG-Q<+t11> PMID:8244005; PIG-Q<+t16> PMID:2344408; 2 more
- RpL9: RpL9<+t3.9> PMID:8676882; RpL9<+t3.9> PMID:9927466
- vvl: vvl<+mAa> PMID:7828848
- mael: mael<+t4.5> PMID:9409682
- east: east<P-86>
- mbo: mbo<hs.PU> PMID:10921908
- slgA: slgA<+t14.7> PMID:9144213; slgA<+t14.7> PMID:8096642
- S6k: S6k<αTub.PM> PMID:10497130
- l(3)87Df: l(3)87Df<+t8.1>; l(3)87Df<+t8.1> PMID:1648000
- l(3)77CDa: l(3)77CDa<+t.3.6> PMID:10581285
- eya: eya<II.hs> PMID:9622628; eya<I.hs> PMID:9622628
- cutlet: cutlet<+t14> PMID:11161570
- spin: spin<R1>; spin<R3>; spin<R2>; 1 more
- Polr2B: Polr2B<+tcos15> PMID:2001838; Polr2B<-IN> PMID:9669327; Polr2B<+tcos92> PMID:2001838
- ine: ine<hs.P1> PMID:11861562; ine<hs.P1> PMID:11517334
- her: her<+t17> PMID:9486796; her<hs.PL> PMID:9486796; her<+t10> PMID:9486796
- dock: dock<hs.PG> PMID:8646773; dock<GMR.PG> PMID:10892653; dock<GMR.PG> PMID:8646773
- l(3)mbt: l(3)mbt<+t6.8> PMID:8555106
- Drice: Drice<ΔN.GMR> PMID:10733594; Drice<fl.GMR> PMID:10733594
- if: if<+tBa> PMID:9539430; if<minigene> PMID:9585424; if<+t39> PMID:8026331; 1 more
- Rac1: Rac1<+t3.6> PMID:11919635
- tld: tld<+t12> PMID:9151690; tld<+mNa> PMID:7813777; tld<+t19> PMID:1840509; 1 more
- gbb (glass bottom boat): gbb<+t6.8> PMID:10353905
- e: e<+t13.9> PMID:9852943
- tipE: tipE<+t42> PMID:7789768; tipE<+t12> PMID:7789768; tipE<+t7.4> PMID:7553842; 1 more
- spi: spi<s.sev> PMID:8929534; spi<+t12.5> PMID:1644292
- usp (ultraspiracle): usp<tOa> PMID:9216992; usp<tOa> PMID:10683169; usp<tOa> PMID:2169594; 1 more
- peb: peb<hs.PY> PMID:9187140
- Si: Si<1>
- ncd: ncd<+mEa> PMID:8056842; ncd<GFP> PMID:8923204; ncd<GFP(S65T)> PMID:8923204; 2 more
- ttv: ttv<hs.PB> PMID:9665133; ttv<EX364> PMID:15965247; ttv<EX187> PMID:15965247; 6 more
- bcd: bcd<Δ20> PMID:8269850; bcd<Δ17> PMID:8269850; bcd<+t8.7> PMID:8951065; 33 more
- Hr78: Hr78<hs.PF> PMID:9604930
- Gld: Gld<+t17.5> PMID:3143620
- Nsf2: Nsf2<hs.PG> PMID:11333235
- Act88F: Act88F<I10V> PMID:9791722; Act88F<cBa> PMID:9880332; Act88F<G6A> PMID:9791722; 9 more
- cic: cic<+tJa> PMID:10652276
- Syt1: Syt1<elav.PD> PMID:7909234; Syt1<elav.PD> PMID:11069931
- sna: sna<hs.PF> PMID:8620833
- Dp: Dp<hs.PD> PMID:9271122; Dp<+mMa> PMID:10887081
- hig: hig<D12.hs> PMID:8625810
- lab (labial): lab<hs.PH> PMID:11180806
- smo (smoothened): smo<+t6.2> PMID:9811578; smo<+tvdHa> PMID:8700230; smo<+t12.1> PMID:8706127; 1 more
- 14-3-3zeta: 14-3-3ζ<tKa> PMID:9159395; 14-3-3ζ<LII.2.hs> PMID:11606630; 14-3-3ζ<LI.15.hs> PMID:11606630; 1 more
- su(sable): su(sable)<+t12> PMID:2503417; su(sable)<#4> PMID:2503417
- esc: esc<+tEP4> PMID:7854314; esc<+t6.5> PMID:7556071; esc<+t3.9> PMID:7556071; 7 more
- run: run<t14.5> PMID:1811938
- su(f): su(f)<+t6.4> PMID:8846900; su(f)<+t6.4> PMID:8436295; su(f)<+tWG8> PMID:8722786; 3 more
- woc: woc<+t15> PMID:10993670
- mor: mor<+t11.8>; mor<+t11.8> PMID:9891050
- l(3)73Ah: l(3)73Ah<cBa> PMID:2472240
- Orc2: Orc2<+t10.5> PMID:9108074; Orc2<+t7.5> PMID:9108074
- Cdc42: Cdc42<Ubi-p63E.Tag:MYC> PMID:10772800; Cdc42<Ubi-p63E.PF> PMID:9136014
- Su(var)205 (Suppressor of variegation 205): Su(var)205<hs.PE> PMID:7615663
- wbl: wbl<+t6> PMID:9420336
- Mhc: Mhc<+t41.9> PMID:8045933
- amd: amd<+t2.9> PMID:8647399; amd<+t2.9> PMID:7729591
- msi: msi<+t14.3> PMID:8043282; msi<+t10> PMID:10495274
- Zw10: Zw10<+t4.6> PMID:1339459
- Sos: Sos<+t10> PMID:1934068; Sos<+t15.1> PMID:1736363
- trr: trr<+t12> PMID:10354481
- Chc (Clathrin heavy chain): Chc<+t13> PMID:8375651; Chc<+t13> PMID:9550716
- mei-218: mei-218<Hsp83.Tag:FLAG> PMID:11809824; mei-218<+t15> PMID:8878687; mei-218<+t15> PMID:10747066; 3 more
- insc: insc<5'NheI.hs.Tag:FLAG> PMID:10212148; insc<3'RI.hs.Tag:MYC> PMID:10212148; insc<A2-A3.hs.Tag:FLAG> PMID:10212148; 2 more
- robl: robl<+t6.6> PMID:10402468
- sd: sd<ex-9> PMID:8126597; sd<ex-6> PMID:8126597; sd<ex-2> PMID:8126597; 3 more
- pcx: pcx<+tcos9> PMID:2985265
- Cyp6t3: bb<t13.2> PMID:10880481
- Nf1: Nf1<hs.PT> PMID:11517334; Nf1<hs.PT> PMID:9115204; Nf1<hs.PT> PMID:9115203
- sno: sno<c1-15.hs> PMID:9171377; sno<hs.PM> PMID:9171377
- lin: lin<+t24> PMID:10837029; lin<+t24.KpnICu> PMID:10837029
- GluRIIB: GluRIIB<Mhc.PD> PMID:10191319; GluRIIB<+tg> PMID:10191319
- Acn (Acinus): Acn<+t6.2> PMID:8647399; Acn<+t8.7> PMID:8647399
- pygo (pygopus): pygo<αTub84B.PK> PMID:11955446
- kni: kni<tRa> PMID:1546296
- pain: pain<ex36> PMID:12705873
- Cdk2: Cdk2<AF.hs> PMID:10790398; Cdk2<tLa> PMID:9691043; Cdk2<hs.PS> PMID:10790398; 1 more
- comt: comt<hs.PP> PMID:11514618; comt<hs.PP> PMID:9852561
- Gycalpha99B: Gycα99B<hs.PG> PMID:11567060
- Pi3K92E: Pi3K92E<+t14.7> PMID:10508611
- v: v<+t1.8> PMID:1923781
- cos (costa): cos<+t6.1> PMID:9244298
- me31B: me31B<+t3.7> PMID:11546740; me31B<+t9> PMID:11546740
- msl-1: msl-1<+t5.9>; msl-1<+tT3UTR> PMID:9755201; msl-1<Hsp83.PC> PMID:9755201; 3 more
- U2af50: U2af50<+tB12> PMID:2344408; U2af50<RS.7> PMID:9531538; U2af50<+tS12> PMID:2344408; 7 more
- na: na<Pex4> PMID:9335606; na<Pex3> PMID:9335606
- thr: thr<+t15> PMID:8270646; thr<+t11> PMID:8305737; thr<+t9> PMID:8270646
- l(2)60A-F: l(2)60A-F<+t6.8> PMID:10353905
- Pkn: Pkn<E.P> PMID:10323867; Pkn<rev> PMID:24531729
- shi: shi<t15> PMID:1674590; shi<t15> PMID:9611210
- mod: mod<+t12> PMID:1425581; mod<+t12> PMID:8951796
- eve: eve<tPa> PMID:9842718; eve<E+L.8.4> PMID:11311161
- amn: amn<hs.PM> PMID:9635429; amn<hs.PM> PMID:11517334
- bam: bam<+t2.9> PMID:2279698
- cnk: cnk<Nterm.hs.sev.Tag:FLAG> PMID:10557308
- trp: trp<+t6.4> PMID:3933112
- in: in<+t12> PMID:8631273
- E(lz)15: E(lz)15<1> PMID:8719770
- mtSSB: mtSSB<hs.PM> PMID:11294889
- sca: sca<T3>
- sol: sol<+t11> PMID:1714593; sol<+t12.4> PMID:1714593
- dwg: dwg<Hsp83.PG> PMID:10465787
- ETH: ETH<27> PMID:11807040
- ca: ca<R8> PMID:2479546; ca<R4> PMID:2479546
- trpl: trpl<hs.PN> PMID:8646774
- Phb1: Phb1<+t5.3> PMID:8647399; Phb1<+t6.6> PMID:8647399
- nkd: nkd<hs.Tag:MYC> PMID:10693810
- scrib: scrib<hs.PB> PMID:10688207
- su(Hw): su(Hw)<Δ2-203> PMID:8668153; su(Hw)<+t5.2> PMID:7916729; su(Hw)<Δ881-944> PMID:8668153; 5 more
- His2Av: His2Av<GFP(S65T)> PMID:10390154; His2Av<+t4.1> PMID:1498368; His2Av<+tM5> PMID:10385122; 2 more
- Nle: Nle<+t15> PMID:9857191
- vas: vas<GFP> PMID:9521895; vas<αTub67C.GFP> PMID:8804312
- hop: hop<T-r7.Act5C> PMID:11752574; hop<T-r7.Act5C> PMID:7729418
- nompC: nompC<+tC> PMID:10744543
- ph-p (polyhomeotic proximal): ph-p<P1>
- GSd033: GSd033<KT2> PMID:21145002
- RpS21: RpS21<+t2.8> PMID:10022917
- cora: cora<fl.hs.Tag:MYC> PMID:11560899; cora<1-383.hs.Tag:MYC> PMID:11560899; cora<3.Ubi-p63E> PMID:11560899; 4 more
- Orc3: Orc3<+t17.1> PMID:10402193; Orc3<+t17.1> PMID:10402192
- Mettl5: Mettl5<DfMax1>
- mud: mud<+t18> PMID:10884435; mud<+tcos24> PMID:10884435
- ap: ap<rv-UGO5> PMID:1349545
- trk: trk<+t3004> PMID:7590233; trk<+t6> PMID:8681811
- per (period): per<+mCA> PMID:3102970; per<+mCA> PMID:7851769; per<+mCC> PMID:7851769; 28 more
- wapl: wapl<GC> PMID:10747063
- mei-W68: mei-W68<EP899> PMID:10830165
- Rdl: Rdl<+m14.1> PMID:7563084; Rdl<+tcosmid6> PMID:1651498; Rdl<A302S> PMID:7563084; 1 more
- dhd: dhd<hs.PP> PMID:9106167; dhd<+t4.8> PMID:8878676; dhd<+t4.8> PMID:7516301
- PCNA (Proliferating cell nuclear antigen): PCNA<+t5.2> PMID:8313891; PCNA<+t7> PMID:7907981; PCNA<+t6.5> PMID:8313891; 1 more
- Bar (Bar): Bar<Basc-R4> PMID:1647352; Bar<Basc-R7> PMID:1647352; Bar<263-38>; 31 more
- Su(da[lyh])26H6 (Su(da[lyh])26H6): Su(da<lyh>)26H6<26H6> PMID:11731451
- dib: dib<+tSE20> PMID:10976044; dib<+tHS> PMID:10976044; dib<+tSE9> PMID:10976044
- Rnp4F: Rnp4F<hs.PP> PMID:8683590
- awd: awd<+t3.4> PMID:2849580; awd<+mPAS7> PMID:11343655; awd<hs.P> PMID:8393813; 1 more
- twe: twe<+t10> PMID:10471707; twe<+t10> PMID:1606618; twe<+t3.7> PMID:1606618; 1 more
- polo: polo<GFP> PMID:10629938; polo<t10> PMID:1660828
- Pc: Pc<EGFP> PMID:10382070
- rod: rod<+tC3L9> PMID:10523511
- Mad: Mad<Ubi-p63E.Tag:MYC> PMID:7768443; Mad<+t11.5> PMID:7768443
- boss: boss<HRP> PMID:10198042; boss<+t7.5> PMID:8506350
- scw (screw): scw<+t11.7> PMID:7958918; scw<+t12.6> PMID:7958918
- zip: zip<CA.Ubi-p63E.Tag:MYC> PMID:11297427; zip<SA2.Ubi-p63E.Tag:MYC> PMID:11297427; zip<Ubi-p63E.Tag:MYC> PMID:11297427; 1 more
- net: net<+tRIIb> PMID:11023875
- hrg (hiiragi): hrg<+t6.8> PMID:11319863
- Raf: Raf<400B8> (germline clone) PMID:11048723; Raf<Su3> PMID:9811584; Raf<C20> PMID:7926754; 1 more
- GluRIIA: GluRIIA<+tg> PMID:10191319; GluRIIA<+tg> PMID:9427247; GluRIIA<Mhc.PP> PMID:9427247; 1 more
- Hel25E: Hel25E<+t4.5> PMID:9215899
- Galphas: Gαs<P1> PMID:7958205; Gαs<+t10> PMID:11454767
- prod: prod<+t8> PMID:9009204
- Galphai (G protein alpha subunit i): Gαi<P5>; Gαi<P6>; Gαi<P7>
- Delta: Delta<T4b24c> PMID:8462854; Delta<m39> PMID:7937851
- slpr: slpr<+tSa> PMID:11825878
- gammaTub23C (gamma-Tubulin at 23C): γTub23C<+t9> PMID:7828594
- eas: eas<hs.PP> PMID:7923374
- dos: dos<Y631F.hs.2sev> PMID:10640704; dos<+mBa> PMID:10640704; dos<YY.hs.2sev> PMID:10601017; 8 more
- pyd: pyd<6-.hs> PMID:11165479; pyd<hs.PT>; pyd<hs.PT> PMID:11165479; 1 more
- Lam: Lam<+t4.2>; Lam<+tLa> PMID:9166402
- Gbeta13F: Gβ13F<+tSa> PMID:11672526
- stmA: stmA<pngcl> PMID:9883579; stmA<+t17> PMID:9883579; stmA<+t8.5> PMID:10545238; 1 more
- Nup154: Nup154<+t6.97> PMID:10511559
- scb (scab): scb<s.hs> PMID:9461212; scb<s.hs> PMID:10751447
- sbb: sbb<B.GMR.Tag:MYC> PMID:10804172; sbb<B.GMR> PMID:10804172; sbb<GMR.PR> PMID:10811916; 1 more
- bchs: bchs<rev1> PMID:12598614
- png: png<+t13> PMID:11044392; png<+t14> PMID:11044392; png<+t1.7> PMID:11044392; 2 more
- aurA: aurA<+t3.7> PMID:7720077; aurA<+t16.2> PMID:7720077; aurA<+t9> PMID:7720077
- Prosbeta2: Prosβ2<+t2.7> PMID:9872961
- Dredd: Dredd<+tCa> PMID:10898983
- cort: cort<+t7.7> PMID:11252055; cort<+t16.2> PMID:11252055; cort<+t2.7> PMID:10924478; 2 more
- mRpL15: mRpL15<+t9> PMID:10581285; mRpL15<+t6> PMID:10581285; mRpL15<+tPsn.7> PMID:10581285; 1 more
- nompA: nompA<+t10.2> PMID:11239432
- crm: crm<+t14> PMID:9310333
- ninaC: ninaC<366R> PMID:8335687; ninaC<968.2> PMID:8335687; ninaC<957.2> PMID:8335687; 3 more
- Pak: Pak<GMR.Tag:Myr(Src64B)> PMID:10399914; Pak<K459A.GMR.Tag:Myr(Src64B)> PMID:10399914; Pak<hs.PH> PMID:10399914; 3 more
- sev (sevenless): sev<+t16.3> PMID:2840202; sev<+t16.3> PMID:3138161; sev<+t16.3> PMID:2882603; 8 more
- Pcl: Pcl<+t16.3> PMID:7854314; Pcl<+tcos8.1> PMID:7956837
- Neurl4: Neurl4<rev1> PMID:26116656
- l(2)37Cd: l(2)37Cd<+t2.2> PMID:8647399
- fzy: fzy<tDa> PMID:7730407
- l(1)13Fd: l(1)13Fd<+t15SS>; l(1)13Fd<+t15XS>
- cnn: cnn<+t16> PMID:10357928; cnn<+mVa> PMID:10469591; cnn<+t16> PMID:9548723; 1 more
- cpb: cpb<+t4.5> PMID:8682865
- Chchd3: Chchd3<+t13.1> PMID:10556065
- rdgC: rdgC<+t7.0> PMID:1316807
- sc: sc<hs.PR> PMID:1782877
- gcl: gcl<Hsp83.PJ> PMID:10545238
- ab: ab<BL97> PMID:7498790
- ci (cubitus interruptus): ci<+t16> PMID:10102270
- Galphaq (G protein alpha subunit q): Gαq<1.hs> PMID:7576640
- prd (paired): prd<+mXa> PMID:11152638; prd<mf9> PMID:11807027; prd<+t18> PMID:11152638; 9 more
- ninaA: ninaA<+t2.4> PMID:1707759
- okr: okr<+t4.7> PMID:9732269
- brm: brm<+t14.4> PMID:9475737; brm<Δ1446-1517> PMID:9475737; brm<+t14.4> PMID:7916308; 1 more
- Iswi: Iswi<+t12> PMID:10882076; Iswi<Tag:HA> PMID:10882076
- Btk: Btk<2.hs> PMID:10330180; Btk<1.hs> PMID:10330180; Btk<R> PMID:10330180
- Sod1: Sod1<F.tSa> PMID:9809435; Sod1<+t2.4> PMID:12502789
- Sxl: Sxl<fb> (female, somatic clone) PMID:1743482; Sxl<fc> (female, somatic clone) PMID:8076519; Sxl<f7,M1> (male) PMID:10588726
- mst (misato): mst<+t11.6> PMID:9144213; mst<+t10.9> PMID:9144213
- lok: lok<hs.PX> PMID:11728459
- dpa: dpa<+t12> PMID:7489728
- nec: nec<+t7.0> PMID:11063688
- Sec8: Sec8<rev5> PMID:16351720
- P\T: P\T<JS> PMID:2830671; P\T<+tPryB> PMID:6088058
- kel: kel<ORF1.otu> PMID:9118811; kel<otu.PR> PMID:9118811; kel<ΔNORF1.otu.Tag:MYC> PMID:9265647; 4 more
- ato: ato<t5'eye> PMID:10823908; ato<FaFG4> PMID:19342580; ato<ato> PMID:19342580; 1 more
- bun: bun<cDNA2.GMR> PMID:7555710
- bib: bib<+t15> PMID:1692392
- Sse: Sse<+t10> PMID:11581162
- esg: esg<hs.PF> PMID:8620833
- TM9SF4: TM9SF4<Rev45> PMID:18796536
- Mer: Mer<hs.PM> PMID:9136014
- Rab11: Rab11<+t6.3> PMID:11807042
- kay: kay<hs.PZ> PMID:9405368; kay<αTub84B.PZ> PMID:9405368
- Mybbp1A: Mybbp1A<+t10> PMID:2503417
- Patj: Patj<+tCOSMY1-1> PMID:10102271; Patj<+tCOSMY8-1> PMID:10102271
- CycB: CycB<hs.PK> PMID:8428595; CycB<+t10> PMID:9851980
- fs(1)K10: fs(1)K10<+tKpn13> PMID:2985265; fs(1)K10<+tXba15> PMID:2985265; fs(1)K10<+tHc> PMID:16453754; 4 more
- E(lz)205: E(lz)205<1> PMID:8719770
- gek: gek<T35>
- sei: sei<hs.PW> PMID:8994043
- Mpp6 (M-phase phosphoprotein 6): Mpp6<+t6.4> PMID:11748144; Mpp6<+t4> PMID:11748144
- bic: bic<+tcosG1.8> PMID:10631177; bic<+tC42> PMID:10631177; bic<+tNco4> PMID:10631177
- dco: dco<+t13.1> PMID:10556065; dco<IV> PMID:9674431; dco<V> PMID:9674431; 5 more
- gl: gl<+t9954> PMID:2770860; gl<+t9954> PMID:8846898; gl<N432> PMID:7604032; 2 more
- pn: pn<hs.3> PMID:8978047
- mei-217: mei-217<+t15> PMID:10747066
- Pka-C1: Pka-C1<Cos-3R+E10> PMID:3596008; Pka-C1<Cos-3R+E11> PMID:3596008; Pka-C1<Cos-3R+E2> PMID:3596008; 16 more
- Mnn1: Mnn1<+113> PMID:16930585
- nuf: nuf<Germ.10>
- Caf1-180: Caf1-180<314> PMID:17916346
- sqz: sqz<PE>
- Pten: Pten<+t6.2> PMID:10556061; Pten<+t6.3> PMID:10617573; Pten<hs.PG> PMID:10617573
- Shark: Shark<hs.PF> PMID:10716948
- Psi: Psi<+t10.6> PMID:11782446; Psi<cLa> PMID:11782446
- Blm: Blm<hs.PK> PMID:11283371
- nanos: nanos<ΔE> PMID:11060247; nanos<ΔA> PMID:11060247; nanos<TCEIIA> PMID:10882131; 27 more
- Med (Medea): Med<Ubi-p63E.PD> PMID:9502733
- faf: faf<+t17> PMID:1295747; faf<+t14> PMID:1295747; faf<+t13> PMID:1295747; 4 more
- eIF4E1: eIF4E1<+t8.9> PMID:11865045
- Chi: Chi<+t7.4> PMID:9334334
- Ca-alpha1D: Ca-α1D<+tCa01> PMID:9539432
- Egfr: Egfr<f24> (germline clone) PMID:11048722
- eEF1gamma: eEF1γ<A15> PMID:19841092
- dnd: dnd<d10234> (embryonic stage) PMID:18083504
- pim: pim<hs.PS> PMID:8548823; pim<+tSa> PMID:8548823
- Itpr: Itpr<+t20> PMID:9208856; Itpr<+tCosmidA> PMID:9208856
- qua: qua<Hsp26.PK>; qua<Germ.WT> PMID:9405306
- pb: pb<ΔPst> PMID:7498743; pb<hs.PB> PMID:9215898; pb<hs.PB> PMID:7882980; 3 more
- exu (exuperantia): exu<NGE.GFP> PMID:7910952; exu<+t7.4> PMID:1752438; exu<GFP,Tag:polyHis> PMID:10662770; 2 more
- tra: tra<M11> PMID:8293881; tra<M7> PMID:8293881; tra<M5> PMID:8293881; 5 more
- mus304: mus304<Tag:FLAG> PMID:10733527
- mus101: mus101<+t9> PMID:11014818
- cni: cni<+t2.4> PMID:7540118; cni<hs.PP> PMID:10648242
- chif: chif<k08106h>; chif<+t17> PMID:10477296
- kz (kurz): kz<+tXba15> PMID:2985265; kz<+tcos9> PMID:2985265
- bap: bap<+t11> PMID:8101173
- RpLP0: RpLP0<rev> PMID:9832526
- stg: stg<hs.PE2> PMID:10452846; stg<t31.6> PMID:11731454
- coro: coro<409> PMID:15090595
- egl: egl<otu.PM> PMID:9042857
- ftz-f1: ftz-f1<hs.PY> PMID:9020364; ftz-f1<hs.PG> PMID:9020363; ftz-f1<α.hs> PMID:11592991
- Axn (Axin): Axn<8-13> PMID:12072470; Axn<8-66> PMID:12072470; Axn<16-21> PMID:12072470
- beta-Spec: β-Spec<Ubi-p63E.Tag:MYC> PMID:10791978
- zen: zen<+t4.5> PMID:2892759
- twi: twi<T64> PMID:1648449; twi<T40> PMID:1648449; twi<T71> PMID:1648449; 5 more
- trbl: trbl<+tMa> PMID:10850493
- mei-41: mei-41<+t10.5> PMID:7671309; mei-41<+t10.5> PMID:7862085
- und: und<+t4.3> PMID:10354468
- Nct: Nct<+t7> PMID:11782316
- Atox1: Atox1<rv1> PMID:21465178
- sens: sens<Ly-1rv3>; sens<Ly-1rv11>; sens<+t11> PMID:10975525
- Tre1: Tre1<hs.PI> PMID:10884225
- dah: dah<+tDSR> PMID:8769417
- Mtl: Mtl<αTub84B.PH> PMID:11919634
- fs(1)Ya: fs(1)Ya<ΔQ.Hsp26> PMID:9418866; fs(1)Ya<+t7.7> PMID:10101118; fs(1)Ya<Hsp26.PL> PMID:8174776; 13 more
